Human papillomavirus type 43 E2 protein (gene: E2)
Homo sapiens, Enrichr library Virus-Host PPI P-HIPSTer 2020

Set type: human proteins that interact, or are predicted to interact, with a virus or viral protein
Resource: http://phipster.org/

Genes (118):
- APP (amyloid beta precursor protein)
- ARHGEF4 (Rho guanine nucleotide exchange factor 4)
- ARRB2 (arrestin beta 2)
- ATM (ATM serine/threonine kinase)
- B2M (beta-2-microglobulin)
- BAG3 (BAG cochaperone 3)
- BRCA1 (BRCA1 DNA repair associated)
- BRDT (bromodomain testis associated)
- CD8A (CD8 subunit alpha)
- CDK2 (cyclin dependent kinase 2)
- CELF1 (CUGBP Elav-like family member 1)
- CELF5 (CUGBP Elav-like family member 5)
- CELF6 (CUGBP Elav-like family member 6)
- CSNK2A1 (casein kinase 2 alpha 1)
- CTNNB1 (catenin beta 1)
- DYNLL1 (dynein light chain LC8-type 1)
- EEF2 (eukaryotic translation elongation factor 2)
- EFTUD2 (elongation factor Tu GTP binding domain containing 2)
- EGFR (epidermal growth factor receptor)
- EIF3B (eukaryotic translation initiation factor 3 subunit B)
- EIF3G (eukaryotic translation initiation factor 3 subunit G)
- EIF4B (eukaryotic translation initiation factor 4B)
- ELAVL1 (ELAV like RNA binding protein 1)
- EP300 (EP300 lysine acetyltransferase)
- ESR1 (estrogen receptor 1)
- EWSR1 (EWS RNA binding protein 1)
- EZR (ezrin)
- FN1 (fibronectin 1)
- FUBP1 (far upstream element binding protein 1)
- GRB2 (growth factor receptor bound protein 2)
- GRSF1 (G-rich RNA sequence binding factor 1)
- GSK3B (glycogen synthase kinase 3 beta)
- HNRNPA0 (heterogeneous nuclear ribonucleoprotein A0)
- HNRNPA1 (heterogeneous nuclear ribonucleoprotein A1)
- HNRNPA2B1 (heterogeneous nuclear ribonucleoprotein A2/B1)
- HNRNPA3 (heterogeneous nuclear ribonucleoprotein A3)
- HNRNPC (heterogeneous nuclear ribonucleoprotein C)
- HNRNPF (heterogeneous nuclear ribonucleoprotein F)
- HNRNPH1 (heterogeneous nuclear ribonucleoprotein H1)
- HNRNPH2 (heterogeneous nuclear ribonucleoprotein H2)
- HNRNPH3 (heterogeneous nuclear ribonucleoprotein H3)
- HNRNPK (heterogeneous nuclear ribonucleoprotein K)
- HNRNPR (heterogeneous nuclear ribonucleoprotein R)
- HSP90AA1 (heat shock protein 90 alpha family class A member 1)
- LARP7 (La ribonucleoprotein 7, transcriptional regulator)
- LILRB1 (leukocyte immunoglobulin like receptor B1)
- LILRB2 (leukocyte immunoglobulin like receptor B2)
- LRRK2 (leucine rich repeat kinase 2)
- MATR3 (matrin 3)
- MSN (moesin)
- NOL8 (nucleolar protein 8)
- NPM1 (nucleophosmin 1)
- NTRK1 (neurotrophic receptor tyrosine kinase 1)
- NUCLEOLIN (nucleolin multifunctional protein)
- PABPC1 (poly(A) binding protein cytoplasmic 1)
- PABPC4 (poly(A) binding protein cytoplasmic 4)
- PABPC4L (poly(A) binding protein cytoplasmic 4 like)
- PABPC5 (poly(A) binding protein cytoplasmic 5)
- PCBP1 (poly(rC) binding protein 1)
- PFAS (phosphoribosylformylglycinamidine synthase)
- PTBP1 (polypyrimidine tract binding protein 1)
- PTBP2 (polypyrimidine tract binding protein 2)
- PTBP3 (polypyrimidine tract binding protein 3)
- RBM10 (RNA binding motif protein 10)
- RBM25 (RNA binding motif protein 25)
- RBM27 (RNA binding motif protein 27)
- RBM38 (RNA binding motif protein 38)
- RBM39 (RNA binding motif protein 39)
- RBM4 (RNA binding motif protein 4)
- RBM42 (RNA binding motif protein 42)
- RBM45 (RNA binding motif protein 45)
- RBM7 (RNA binding motif protein 7)
- RBM8A (RNA binding motif protein 8A)
- RBMS1 (RNA binding motif single stranded interacting protein 1)
- RBMY1A1 (RNA binding motif protein Y-linked family 1 member A1)
- RBMY1E (RNA binding motif protein Y-linked family 1 member E)
- RBPMS2 (RNA binding protein, mRNA processing factor 2)
- RCAN1 (regulator of calcineurin 1)
- RDM1 (RAD52 motif containing 1)
- RPL24 (ribosomal protein L24)
- RPS20 (ribosomal protein S20)
- SAFB (scaffold attachment factor B)
- SART3 (spliceosome associated factor 3, U4/U6 recycling protein)
- SBDS (SBDS ribosome maturation factor)
- SCAF8 (SR-related CTD associated factor 8)
- SF3B6 (splicing factor 3b subunit 6)
- SFPQ (splicing factor proline and glutamine rich)
- SNRPB2 (small nuclear ribonucleoprotein polypeptide B2)
- SRC (SRC proto-oncogene, non-receptor tyrosine kinase)
- SREK1 (splicing regulatory glutamic acid and lysine rich protein 1)
- SRSF1 (serine and arginine rich splicing factor 1)
- SRSF10 (serine and arginine rich splicing factor 10)
- SRSF12 (serine and arginine rich splicing factor 12)
- SRSF2 (serine and arginine rich splicing factor 2)
- SRSF3 (serine and arginine rich splicing factor 3)
- SRSF4 (serine and arginine rich splicing factor 4)
- SRSF5 (serine and arginine rich splicing factor 5)
- STAT1 (signal transducer and activator of transcription 1)
- STAT3 (signal transducer and activator of transcription 3)
- SUMO2 (small ubiquitin like modifier 2)
- SUPT5H (SPT5 homolog, DSIF elongation factor subunit)
- SYNCRIP (synaptotagmin binding cytoplasmic RNA interacting protein)
- SYVN1 (synoviolin 1)
- TARS1 (threonyl-tRNA synthetase 1)
- TERF1 (telomeric repeat binding factor 1)
- TERF2 (telomeric repeat binding factor 2)
- TIAL1 (TIA1 cytotoxic granule associated RNA binding protein like 1)
- TRIB3 (tribbles pseudokinase 3)
- TRIM28 (tripartite motif containing 28)
- TRNAU1AP (tRNA selenocysteine 1 associated protein 1)
- TTN (titin)
- U2AF2 (U2 small nuclear RNA auxiliary factor 2)
- U2SURP (U2 snRNP associated SURP domain containing)
- UBD (ubiquitin like modifier D)
- UPF3A (UPF3A regulator of nonsense mediated mRNA decay)
- UPF3B (UPF3B regulator of nonsense mediated mRNA decay)
- VARS1 (valyl-tRNA synthetase 1)
- VCAM1 (vascular cell adhesion molecule 1)
